Organism: Xenopus tropicalis
Source: Alliance of Genome Resources disease annotations
Evidence codes: IEA electronic annotation

Associated genes (1):
- hspb8 (heat shock protein family B (small) member 8): implicated via orthology, IEA based on HSPB8 (Hsa)

Disease: myofibrillar myopathy 13 with rimmed vacuoles
A myofibrillar myopathy that is characterized by progressive muscle weakness and atrophy usually beginning in adulthood, although rare patients may have earlier onset, even in childhood and that has material basis in heterozygous mutation in the HSPB8 gene on chromosome 12q24.
Identifier: DOID:0051045
Synonyms: MFM13; myofibrillar myopathy 13; rimmed vacuolar myopathy
Parent terms: is a autosomal dominant disease; is a myofibrillar myopathy
